# hsa-miR-3649

Organism: Homo sapiens
Source: Harmonizome dataset TargetScan Predicted Conserved microRNA Targets
Set type: microRNA
Association: target gene-microRNA associations predicted using conserved miRNA seed sequences
Measurement: association by computational motif search

Genes (107):
- CD80 (CD80 molecule)
- SLC16A2 (solute carrier family 16 member 2)
- MYH9 (myosin heavy chain 9)
- PAN2 (poly(A) specific ribonuclease subunit PAN2)
- ZNF629 (zinc finger protein 629)
- ST3GAL2 (ST3 beta-galactoside alpha-2,3-sialyltransferase 2)
- FNDC4 (fibronectin type III domain containing 4)
- UBE2M (ubiquitin conjugating enzyme E2 M)
- XPO4 (exportin 4)
- SLC37A4 (solute carrier family 37 member 4)
- CCDC134 (coiled-coil domain containing 134)
- ZNF775 (zinc finger protein 775)
- INKA2 (inka box actin regulator 2)
- EPHA10 (EPH receptor A10)
- CDIPT (CDP-diacylglycerol--inositol 3-phosphatidyltransferase)
- RCE1 (Ras converting CAAX endopeptidase 1)
- FOXP1 (forkhead box P1)
- LRFN1 (leucine rich repeat and fibronectin type III domain containing 1)
- CSNK1G1 (casein kinase 1 gamma 1)
- SETD6 (SET domain containing 6, protein lysine methyltransferase)
- MYO18A (myosin XVIIIA)
- PNMA8A (PNMA family member 8A)
- PRR18 (proline rich 18)
- LMLN (leishmanolysin like peptidase)
- PHLDB1 (pleckstrin homology like domain family B member 1)
- SERBP1 (SERPINE1 mRNA binding protein 1)
- CAMKV (CaM kinase like vesicle associated)
- OST4 (oligosaccharyltransferase complex subunit 4, non-catalytic)
- MSTO1 (misato mitochondrial distribution and morphology regulator 1)
- CHTF8 (chromosome transmission fidelity factor 8)
- FRA10AC1 (FRA10A associated CGG repeat 1)
- SV2B (synaptic vesicle glycoprotein 2B)
- DBN1 (drebrin 1)
- FNDC8 (fibronectin type III domain containing 8)
- ELOA (elongin A)
- TOR1AIP2 (torsin 1A interacting protein 2)
- TOMM34 (translocase of outer mitochondrial membrane 34)
- KREMEN1 (kringle containing transmembrane protein 1)
- RASL10B (RAS like family 10 member B)
- CAVIN1 (caveolae associated protein 1)
- KIF1B (kinesin family member 1B)
- GAB2 (GRB2 associated binding protein 2)
- EHF (ETS homologous factor)
- FRMPD4 (FERM and PDZ domain containing 4)
- PPFIA4 (PPFI scaffold protein A4)
- FGFR1 (fibroblast growth factor receptor 1)
- SLC6A6 (solute carrier family 6 member 6)
- B3GNT9 (UDP-GlcNAc:betaGal beta-1,3-N-acetylglucosaminyltransferase 9)
- CELF6 (CUGBP Elav-like family member 6)
- RAB11FIP5 (RAB11 family interacting protein 5)
- TMEM233 (transmembrane protein 233)
- ZNF518A (zinc finger protein 518A)
- MRPS25 (mitochondrial ribosomal protein S25)
- CRKL (CRK like proto-oncogene, adaptor protein)
- DNAJB2 (DnaJ heat shock protein family (Hsp40) member B2)
- HYCC2 (hyccin PI4KA lipid kinase complex subunit 2)
- GABRD (gamma-aminobutyric acid type A receptor subunit delta)
- SYNC (syncoilin, intermediate filament protein)
- ATOH8 (atonal bHLH transcription factor 8)
- ZER1 (zyg-11 related cell cycle regulator)
- KDM6B (lysine demethylase 6B)
- EDA (ectodysplasin A)
- FCHSD2 (FCH and double SH3 domains 2)
- SLC4A8 (solute carrier family 4 member 8)
- FOXD2 (forkhead box D2)
- AMPD3 (adenosine monophosphate deaminase 3)
- ZHX3 (zinc fingers and homeoboxes 3)
- ZNF740 (zinc finger protein 740)
- MLEC (malectin)
- ARK2C (arkadia (RNF111) C-terminal like ring finger ubiquitin ligase 2C)
- HTRA2 (HtrA serine peptidase 2)
- KDM7A (lysine demethylase 7A)
- NCS1 (neuronal calcium sensor 1)
- LIMD2 (LIM domain containing 2)
- LIN28A (lin-28 RNA binding posttranscriptional regulator A)
- ST3GAL4 (ST3 beta-galactoside alpha-2,3-sialyltransferase 4)
- RIMKLA (ribosomal modification protein rimK like family member A)
- ZFP36 (ZFP36 zinc finger CCCH-type)
- LINC02898 (long independently transcribed non-coding RNA 2898)
- STIMATE (STIM activating enhancer)
- ZNF704 (zinc finger protein 704)
- SF3B3 (splicing factor 3b subunit 3)
- DUSP8 (dual specificity phosphatase 8)
- MNT (MAX network transcriptional repressor)
- FOXN3 (forkhead box N3)
- HDAC4 (histone deacetylase 4)
- JPH3 (junctophilin 3)
- NSD1 (nuclear receptor binding SET domain protein 1)
- MXD1 (MAX dimerization protein 1)
- GRINA (glutamate ionotropic receptor NMDA type subunit associated protein 1)
- SLC8A2 (solute carrier family 8 member A2)
- PMEPA1 (prostate transmembrane protein, androgen induced 1)
- SPTBN4 (spectrin beta, non-erythrocytic 4)
- SYNGAP1 (synaptic Ras GTPase activating protein 1)
- SBK1 (SH3 domain binding kinase 1)
- KCNN3 (potassium calcium-activated channel subfamily N member 3)
- DCP2 (decapping mRNA 2)
- CCNT2 (cyclin T2)
- CALN1 (calneuron 1)
- PDE4D (phosphodiesterase 4D)
- SOX12 (SRY-box transcription factor 12)
- NKAIN1 (sodium/potassium transporting ATPase interacting 1)
- SCRT2 (scratch family transcriptional repressor 2)
- SH3PXD2A (SH3 and PX domains 2A)
- FMNL3 (formin like 3)
- RND2 (Rho family GTPase 2)
- ANKRD52 (ankyrin repeat domain 52)

Link: http://www.targetscan.org/cgi-bin/targetscan/vert_70/targetscan.cgi?mirg=hsa-miR-3649
